Organism: Homo sapiens
Source: Harmonizome dataset WikiPathways Pathways 2014
Set type: pathway

Genes (32):
MTTP, PDIA2, LPL, APOB, APOA4, APOC3, APOE, LCAT, ABCG8, CYP7A1, LDLR, CETP, SQLE, ACSS1, APOC1, ABCA1, APOA5, MIR33B, DGAT1, LRP1, SOAT1, FDFT1, SCARB1, PLTP, MIR33A,
APOA2, ABCG5, APOC2, HMGCR, APOA1, LIPC, APOC4

Gene list: Statin Pathway(Homo sapiens)
Link: http://www.wikipathways.org/instance/WP430_r82344
